Factor: TRIM24 (tripartite motif containing 24)
Organism: Homo sapiens
Source: ChIP-Atlas target genes
Method: ChIP-seq peaks within 1 kb of the transcription start site, averaged over public experiments; at most 1,000 genes are listed

Genes ranked by mean peak score (1000):
NUF2, NDUFS7, DCAF10, TOP3B, PEX3, ADAT2, GTF2H2C_2, GTF2H2, OPA1, SNAP47, JMJD4, GTF2H2C, MED23, CHMP6, FRA10AC1, DPY19L4, DMAP1, STX16, TDP2, ACOT13, TRUB2, COQ4, UBE3B, AURKAIP1, ITGB3BP,
EFCAB7, TMED2, ATF6, COPS7B, USP30, NDUFS3, KBTBD4, MRPL21, IGHMBP2, TOR1AIP1, B4GALT7, SLC39A3, DUS1L, REXO4, SCNM1, LYSMD1, ZBTB45, GOLGA3, KMT2A, TRIP4, RAD54L2, SLX9, SUPT7L, SLC4A1AP, MRPL40,
HIRA, TMEM41A, PIH1D2, NKAPD1, GET4, SSBP1, NME1-NME2, NME1, ZMPSTE24, MRPS31, ZNF165, DSTYK, BMS1, SLC39A13, TMEM242, WDR24, STX18, VPS13B, MRPL44, PUM3, ZNF408, ARHGAP1, PSMF1, DCP1A, TMEM222,
COA6, TEFM, NPAS4, SEC13, LOC112694756, ZER1, RTTN, CCDC97, CCAR2, MTBP, MRPL13, EIF2D, DRG2, CLPTM1, TTC4, USPL1, HMGB1, FAM227B, DTWD1, SLC24A1, INTS14, RBBP5, IPO4, RPS7, INTS12,
GSTCD, NOXA1, MAN2C1, SF3A3, ATR, SLC44A1, C17orf75, FRG1, EIF1AD, BANF1, SLC33A1, UNK, AP3S2, NSFL1C, NDUFB3, HYCC2, COMMD2, PRRG2, NOSIP, SELENOH, RFXANK, BORCS8, TUBGCP3, MRPL16, TNPO3,
MOB1B, MAF1, CDK5RAP1, METTL9, SLC35A3, NMNAT1, LZIC, AGK, OTUD7B, MKRN2, TATDN3, NSL1, DDX1, EDC4, MLEC, VPS29, RAD9B, SMG8, TUT1, UTP3, RPL37, TSPAN4, POLR2L, RCOR3, GPATCH1,
GTF2H4, GEMIN7, RUVBL1, PLEKHM3, TVP23B, FBXO22, CPSF1, GTF3C5, VPS52, RPS18, SCRIB, NSA2, GFM2, PCID2, IQSEC3, CUL4A, KCTD5, BORCS7, CLPP, VTA1, NMBR, PSMD9, HPD, CENPS-CORT, CENPS,
TSEN15, HAGH, FAHD1, HUS1, TBC1D19, WDR83OS, WDR83, MRPS18C, HELQ, YJU2, POLE3, C9orf43, ACSF3, SNRPD3, GUCD1, KLHL20, BRF2, ZDHHC6, VTI1A, WDR36, GALK2, COPS2, VIRMA, LRCH4, FBXO24,
EEFSEC, TRDMT1, GTF3C3, GSPT1, C8orf33, PSMG3, DNAJB12, JRK, YIPF2, TIMM29, UQCC6, TIMM50, IFT38, TSFM, NOP16, HIGD2A, STOML2, MITD1, AAR2, SLC25A51, NDUFC2-KCTD14, NDUFC2, RTEL1, SMG7, DBF4B,
ZNF391, BNIP1, SACM1L, NELFB, LIG4, ABHD13, NR1H3, ACP2, SNX17, EIF2B4, QSOX1, ZNF770, MED18, TSPAN10, NPLOC4, TRIB3, MRPL1, TACO1, C21orf58, SUGCT, MPLKIP, FAM228B, SF3B6, SEC22B, PGLS,
THEM4, NDUFAF1, TCHP, WDR11, C18orf21, SECISBP2L, RBM28, ABHD16A, DNAAF11, ATAD5, SAR1B, HTR5A, ZNF561, RRP15, TBC1D13, COX5A, CYREN, ANKRD40, HEMK1, UBOX5, FASTKD5, NUDCD3, RPL3, LAMTOR5, TBCD,
MRPL39, MGST3, TMEM68, TGS1, SRFBP1, ZNF581, TSLIG3B, ZNF511, TUBGCP2, ILF3, NUP107, TMEM168, ALG10B, IFT56, BTNL10P, POLR3B, ZSCAN22, MTMR10, SEPSECS, ERI1, LSG1, SDAD1, TBCB, POLR2I, MRPL48,
PPP4R3B, GEMIN5, CUEDC2, GORASP2, FBXW8, BUD13, CSTF2T, ZNF76, CLUH, INTS5, DUS2, DDX28, ADPRHL1, NR1H2, UNC50, COA5, C10orf88, MTOR, FEM1B, AQR, G6PC3, EP400, TMEM248, SENP1, PFKM,
TERF2, GTPBP3, IKZF5, ACADSB, MST1, POLD3, NDUFS4, NDUFAF5, ESF1, TRMU, ARFGAP2, MRPL58, RPL38, HEATR1, TIGD1, EIF4E2, UBA5, ACAD11, PIM1, EIF2B5, PPIP5K2, GIN1, TYW3, CRYZ, CCNC,
MAZ, DDX41, VPS25, UBIAD1, REPIN1, EIF3F, SCAND1, GPN3, FAM216A, TSNARE1, RHOT1, ALKBH3, COG7, ARMC1, MTIF2, NOL8, CENPP, TMA16, NUP54, PHKA2, FKBP9, GALE, BSDC1, CFAP298-TCP10L, CFAP298,
RBL2, KLHL18, KIF9, MRPL3, SNRPB, BBS1, PDCD6, MRPS34, EME2, COMMD1, TMEM250, SLC25A32, DCAF13, FNTB, TMEM101, STX8, CFAP52, COQ5, PPP6C, TMBIM1, DNAJC25-GNG10, DNAJC25, ATAD2, MFF, PEMT,
KRR1, HNRNPA1L2, SMN2, SMN1, RAB37, RNF6, SETDB1, RAB18, MARCHF2, SRR, SMG6, CNEP1R1, ISY1-RAB43, ISY1, BOD1L1, ANAPC5, LANCL2, DNAJC24, DCDC1, ALG10, DPP9, CCDC57, MPHOSPH10, MCEE, MTLN,
TRMT1, DHX16, PNPT1, BLMH, PEX11B, ATRN, YBEY, MCM3AP, MTREX, DHX29, ZNF839, MRPS35, KIF22, CGRRF1, TOMM5, RNF126, CUL2, ALG9, RPL29, PCYT1A, POLG, INO80B, RPTOR, GMFB, ELF1,
PUS10, PEX13, SPNS1, LONP2, LMAN2, ABCC11, PDE8A, OR8G2P, MBTPS2, SASS6, NFKBIL1, ATP6V1G2, LUC7L2, PGBD2, CIAO2B, CES2, WDR43, YIPF3, POLR1C, VPS9D1, WBP4, H4C15, H4C14, LTN1, TIMM9,
KIAA0586, CHSY1, FITM2, CPLX2, BRIX1, SNAP29, PI4KA, GRPEL2, DNAJC16, PIGBOS1, PIGB, FMC1-LUC7L2, PPIL1, CFDP1, CWF19L1, SNAPC2, CCDC50, POLR3G, MBLAC2, COX6C, PPIG, DHX33, CSTPP1, CUL9, VPS33B,
SDHAF3, EXD2, UCHL5, RO60, ERCC5, GTF2B, RETSAT, AP4E1, TRIM24, CPPED1, PIGQ, BRWD1, ZNF846, ERCC6L2, CFAP107, ZNF879, PPOX, MCAT, STK32C, LRRC27, GYPB, MRPL19, SIRAL2, PUS1, TMEM128,
ZNF791, ZNF490, ZC3HC1, VWA8, CLK3, TIGD6, HMGXB3, COPS4, MDM4, MAP3K4, INTS15, COASY, KNTC1, MTHFD2L, NAPG, ARL6IP4, CGGBP1, C3orf38, UBXN1, PKIG, SEC11A, CDYL, STARD3, PYURF, PIGY,
HERC3, TMED1, IL1R1, GTF2F2, FUBP3, ATAD3A, PLEKHG4, APH1A, TTLL11, MCCC1, LSM6, MTMR9, SUGP2, ARMC6, RPS20, ARL5A, MAN2A2, STK35, NOL12, EPG5, GYPE, SLC35E1, NOTCH2NLA, WDR5, MVK,
ATPAF1, SDE2, WDR25, WARS1, SLC25A53, ZNF579, RFC3, PDCL, TMEM39B, UBE2L3, UTS2B, UNKL, ACBD6, LINS1, ASB7, UEVLD, OBI1, MEIG1, LAS1L, MDC1, SLC35A5, ATG3, YIF1B, ERLIN1, GINS1,
NUDT5, CDC123, VPS45, FMC1, ZFYVE27, PTBP1, FANK1, PSMC1, SNAP25, PIP4P2, POLR3A, WDR41, OGFOD2, PRAME, INTS4, MIS18A, ZFAND6, HGS, ARL16, BRAP, ACAD10, HDAC8, XRRA1, USP39, SPCS2,
COPS6, RPS12, NAA38, SRRT, IFTAP, HNRNPH1, ERLIN2, CAPRIN1, RFK, ZNF668, ZNF646, ARRDC3, NOTCH2, CREBL2, BLOC1S6, ZW10, COX16, BNIP3L, TXNDC17, KIAA0753, NOTCH2NLC, CHCHD2, PPIL3, NIF3L1, DNAJB2,
GBA1, RUSF1, PHB2, TTC31, CCNT1, CCDC142, CDKAL1, NEMF, ACOX3, SLX1B, SLX1A, BOLA2B, BOLA2, EXOC5, AP5M1, XKR7, TBL1X, LTO1, UBQLN4, LAMTOR2, PPP1R11, DIS3L2, SNRPC, CDC16, ALG14,
RAB5IF, NKAP, CEP164, CARD8, MIS18BP1, DIDO1, ARFGEF1, PDCD2, MKRN3, KCTD3, TMEM87A, GANC, DHPS, NOTCH2NLB, BOLA2-SMG1P6, MRPL34, GABPA, ATP5PF, CHMP7, PDS5A, IPO9, MRPS11, MRPL46, FASTKD2, TARS1,
HAUS4, NADK2, EXOSC4, SPAG8, TYW1B, POLR2J3, SPPL2A, TXNDC9, EIF5B, CDC7, AEBP2, TNPO2, PDE4C, TCP11L2, CAMK2G, ZSCAN9, CASS4, STAU1, PSMD11, CFAP69, PAXBP1, CLASP1, THAP4, NDUFA12, ATG4B,
PDCD6IP, EEF1AKMT4-ECE2, EEF1AKMT4, ALG3, ZNF623, SCRT1, FKBPL, TSSC4, PBK, SREK1IP1, CWC27, NDUFA9, AKAP3, HSPE1-MOB4, HSPE1, HSPD1, TMEM69, GID8, ARLN, COQ3, TMEM259, NHP2, EIPR1, TRRAP, IREB2,
ZNF596, SF3A2, PLEKHJ1, PIGL, BBS5, MVB12A, MTIF3, ZNF195, PRSS27, HOMER3, MNAT1, COIL, TTC32, PEX19, ZNF562, TEDC1, ZNF580, HMGN2, PSMD14, ZNF341, NAA20, IPPK, LRRC58, TMEM205, CCDC159,
NBEAL2, LGALS8, AAAS, TMEM129, TACC3, MTF2, HECTD2, NSUN4, PRRC2B, ANTKMT, YPEL3, IFT140, CRAMP1, STAT6, DYRK4, TMEM254, SLMAP, ZNF564, TTC33, KDM3A, MTRR, FASTKD3, ATF1, SPA17, SIAE,
PDP1, EMC4, ERLEC1, ASB3, SLC45A4, ADO, RAD52, PGAM5, KIAA1586, RRP8, ILK, MTG1, METTL26, NOLC1, TRPC4AP, DRAP1, C11orf68, SRRM1, FAM78B, CCNT2, WDFY1, RABL6, COPB1, NDUFS1, EEF1B2,
ZNF451, RUNX1T1, KPNA6, GATM, PSD, IRAK1BP1, TRMT5, SLC38A6, YTHDF2, THOC1, GSTA4, AFG2B, FBXW2, BANP, TRMT2A, RANBP1, OR52A1, ADAR, TMEM106B, SAMD4B, RABEP1, AP1S1, PDIK1L, GPCPD1, SSBP2,
ZNF768, UBA2, CSTF3, METTL25B, ISG20L2, ARPC1A, INTS2, LENG8, LAMTOR1, CCDC13, TTLL12, ANKRD54, SFXN5, CHRNB2, NXT2, MRPL35, TRA2B, STRN, C9orf72, BCAT2, RFX7, MRPL10, LRRC46, RBL1, RHEB,
IER3IP1, SUGT1, RNF19A, PLSCR2, H4C12, PNO1, POLRMT, SLC35E2A, CFAP418, NUP153, PPP1R35, SH2B1, PRKACA, PTMA, ING5, MAP2K7, ZNF570, SPATC1L, CTNNB1, TES, TXN2, POP7, ZGRF1, LARP7, NFE2,
PIP4K2B, MAFG, MYH7B, GSS, SAMD1, DDIT4, TXNL1, GTPBP6, FZD1, CDC50A, DYNLRB2, GTF2IRD2B, ANKS1A, AGO3, KDF1, EIF4ENIF1, DHX40, TOE1, MUTYH, C16orf46, HMX3, SMARCD2, VILL, ILF2, CLGN,
GNPAT, FSAF1, SRRM3, SCRT2, DRAM1, TP53BP2, FKBP8, ANKEF1, CPQ, DGAT1, DENND4B, SAC3D1, ZNF862, LAMP1, DDT, SP3, KNL1, DDTL, TESMIN, STAU2, PAN2, YJU2B, FEM1C, ZNF575, GPS2,
CAMK1D, ZNF407, ZMAT1, KAT6A, THNSL2, CASP8AP2, TRIB1, SLBP, MEMO1, MTR, SMYD3, DNAJC2, PYROXD1, ARHGEF5, SAE1, ODC1, LARP1, ZSWIM8, TAF11, SPECC1, POC1B-GALNT4, SIRT4, POLR3E, CENPN, GYPA,
H3-3A, CXCL2, STK40, ELK4, SNX12, WDR12, CARF, OSTM1, FLAD1, PPIL2, ATG4C, PLEKHG2, KANK2, LIMK2, GP1BB, WIZ, PLPPR2, ARHGEF35, PLEKHA1, STK3, FAM161A, SNIP1, TTI2, STAM2, DR1
